Disease: Mild cognitive disorder
Species: Homo sapiens
Database: DisGeNET, curated associations
UMLS: C1270972
Class: Mental or Behavioral Dysfunction

Associated genes (9):
- APP (amyloid beta precursor protein): score 0.40; CTD; 1 papers
- CLU (clusterin): score 0.40; CTD; 1 papers
- SORL1 (sortilin related receptor 1): score 0.38; CTD; 1 papers
- PICALM (phosphatidylinositol binding clathrin assembly protein): score 0.34; CTD; 1 papers
- BIN1 (bridging integrator 1): score 0.32; CTD; 1 papers
- CR1 (complement C3b/C4b receptor 1 (Knops blood group)): score 0.31; CTD; 1 papers
- NECTIN2 (nectin cell adhesion molecule 2): score 0.31; CTD; 1 papers
- CACNA1C (calcium voltage-gated channel subunit alpha1 C): score 0.30; CTD; 1 papers
- TAFA2 (TAFA chemokine like family member 2): score 0.30; CTD; 1 papers
